# regulation of vascular endothelial cell proliferation

Organism: Gallus gallus
Source: Gene Ontology annotations
Aspect: biological process
Evidence codes: IEA electronic annotation; ISS sequence or structural similarity

Any process that modulates the frequency, rate or extent of vascular endothelial cell proliferation.

Genes annotated directly (1):
- SLC39A9 (solute carrier family 39 member 9): involved in, IEA; ISS

Further genes annotated to more specific terms (7):
ITGA4, MEF2C, FLT1, ADAM17, PLCG1, AKT3, FGFR1

Identifier: GO:1905562
Parent terms: is a regulation of endothelial cell proliferation
Regulates: regulates vascular endothelial cell proliferation
Child terms with annotated genes: negative regulation of vascular endothelial cell proliferation (2); positive regulation of vascular endothelial cell proliferation (5)
